Cell type: Alveolar macrophage, Lung
Species: Mus musculus
Database: CellMarker 2.0
Cell Ontology: CL:0000583
Papers: Flow cytometric analysis of macrophages and dendritic cell subsets in the mouse lung. American journal of respiratory cell and molecular biology 2013 (PMID 23672262) | Inhibition of elastase-pulmonary emphysema in dominant-negative MafB transgenic mice. International journal of biological sciences 2014 (PMID 25170302) | Characterizing Macrophage Diversity in Metastasis-Bearing Lungs Reveals a Lipid-Associated Macrophage Subset. Cancer research 2021 (PMID 34389631) | Allergic airway recall responses require IL-9 from resident memory CD4 + T cells. Science immunology 2022 (PMID 35302861)
Tissue: Lung
Condition: normal

Marker genes (8):
- Siglecf (sialic acid binding Ig-like lectin F): experiment (PMID 35302861)
- Mertk (MER proto-oncogene tyrosine kinase): experiment (PMID 35302861)
- Itgam (integrin alpha M): experiment (PMID 23672262, 25170302)
- Siglec-F: experiment (PMID 23672262)
- Fcgr1 (Fc receptor, IgG, high affinity I): reported as CD64; experiment (PMID 23672262, 35302861)
- Chil3 (chitinase-like 3): experiment (PMID 34389631)
- Adgre1 (adhesion G protein-coupled receptor E1): reported as F4/80; experiment (PMID 23672262, 25170302, 35302861)
- Itgax (integrin alpha X): experiment (PMID 34389631)
